# N6-methyl-(d)ATP hydrolase activity

Organism: Mus musculus
Source: Gene Ontology annotations
Aspect: molecular function
Evidence codes: EXP inferred from experiment; IEA electronic annotation; ISO sequence orthology; ISS sequence or structural similarity

Catalysis of the reaction N6-methyl-(d)ATP + H2O = N6-methyl-(d)AMP + diphosphate + H+.

Genes annotated directly (1):
- Nudt1 (nudix hydrolase 1): enables, EXP PMID:32144205; ISS; ISO; IEA

Identifier: GO:0106431
Parent terms: is a hydrolase activity, acting on acid anhydrides, in phosphorus-containing anhydrides
